GO term: enzyme-directed rRNA pseudouridine synthesis
Species: Caenorhabditis elegans
Database: Gene Ontology annotations
Description: The intramolecular conversion of uridine to pseudouridine during ribosome biogenesis where the enzyme specifies the site that becomes pseudouridylated without using a guide RNA.
Identifier: GO:0000455
Parent terms: is a rRNA pseudouridine synthesis
Aspect: biological process
Evidence codes: IBA biological aspect of ancestor; IEA electronic annotation

Genes annotated directly (2):
- F52C12.2 (18S rRNA aminocarboxypropyltransferase): involved in, IBA; IEA
- K07E8.7 (Pseudouridine synthase): involved in, IBA
